Organism: Homo sapiens
Source: Harmonizome
Statements describing functions of genes distilled from biomedical publications

idi2: IDI1, IDI2
  isopentenyl-diphosphate delta isomerase 2.  (NCBI Entrez Gene Database, 91734)
ube2f: DCUN1D1, UBE2F, UBE2M
  ubiquitin-conjugating enzyme E2F (putative).  (NCBI Entrez Gene Database, 140739)
cyp1a1i462v: CYP1A1, GSTM1
ovalbuminspecific: BGN, CD274
rab12: OPTN, RAB12, TFRC
  RAB12, member RAS oncogene family.  (NCBI Entrez Gene Database, 201475)
denaturantresistant: APP, IDE
c5orf42: CPLANE1, CEP126
  chromosome 5 open reading frame 42. The protein encoded by this gene has putative coiled-coil domains and may be a transmembrane protein. Defects in this gene are a cause of Joubert syndrome (JBTS). [provided by RefSeq, May 2012] (NCBI Entrez Gene Database, 65250)
erdj3: DNAJB11, HSPA5
eif5a2: EIF5A, EIF5A2, MCL1, MTA1, MYCN, PARK7
  eukaryotic translation initiation factor 5A2.  (NCBI Entrez Gene Database, 56648)
miniprocollagen: BMP1, PCOLCE
ezh1: EZH1, EZH2
  enhancer of zeste 1 polycomb repressive complex 2 subunit. EZH1 is a component of a noncanonical Polycomb repressive complex-2 (PRC2) that mediates methylation of histone H3 (see MIM 602812) lys27 (H3K27) and functions in the maintenance of embryonic stem cell pluripotency and plasticity (Shen et al., 2008 [PubMed 19026780]).[supplied by OMIM, Mar 2009] (NCBI Entrez Gene Database, 2145)
antiandrogenic: KLK3, PTEN
cd3delta: AP2M1, BRSK2, CD3D, CD3E, CD3G
polyneuropathies: AGER, MFN2
kng1adipoq: ADIPOQ, CDH13, KNG1
naca: ANXA2, CASP12, NACA, SLC24A2, SLC8A1
  A heterodimeric protein complex that can reversibly bind to ribosomes, and is located in direct proximity to newly synthesized polypeptide chains as they emerge from the ribosome. (Gene Ontology, GO_0005854)
receptorsplcpkcdeltanfkappab: KNG1, NFKB1, PRKCD
proct: CALCA, CRP
tffviiafxa: F10, F3, F7, F8, NFKB1
zr751: BCAR4, DNMT1, PTEN, SELE
acrodermatitis: IL36RN, SLC30A4, SLC39A4
cds: ABHD5, CTLA4, TGFBI
hsc2: PRNP, SLC2A1
sppl3: ADAM10, ITM2B, SPPL2A, SPPL2B, SPPL3, STIM1
  signal peptide peptidase like 3.  (NCBI Entrez Gene Database, 121665)
phf20l1: DNMT1, PHF20L1
  PHD finger protein 20-like 1.  (NCBI Entrez Gene Database, 51105)
androgenestrogen: CYP19A1, PGF
fjx1: FAT1, FJX1
  four jointed box 1 (Drosophila). The protein encoded by this gene is the human ortholog of mouse and Drosophila four-jointed gene product. The Drosophila protein is important for growth and differentiation of legs and wings, and for proper development of the eyes. The exact function of this gene in humans is not known. [provided by RefSeq, Jul 2008] (NCBI Entrez Gene Database, 24147)
gpr108: GPR107, GPR108
  G protein-coupled receptor 108.  (NCBI Entrez Gene Database, 56927)
mpz: GJB1, MPZ, MPZL1, PMP22
  myelin protein zero. This gene encodes a major structural protein of peripheral myelin. Mutations in this gene result in the autosomal dominant form of Charcot-Marie-Tooth disease type 1 and other polyneuropathies. [provided by RefSeq, Apr 2010] (NCBI Entrez Gene Database, 4359)
slc22a9: SLC22A9, SLCO2B1
  solute carrier family 22 (organic anion transporter), member 9.  (NCBI Entrez Gene Database, 114571)

Collection: GeneRIF Biological Term Annotations
